microRNA set: Gtf2e2
Species: Mus musculus
Database: miEAA, TransmiR Transcription factors precursor

microRNAs (74):
- mmu-mir-101c
- mmu-mir-12180
- mmu-mir-12191
- mmu-mir-12192
- mmu-mir-122
- mmu-mir-12205
- mmu-mir-1839
- mmu-mir-1892
- mmu-mir-1893
- mmu-mir-1894
- mmu-mir-192
- mmu-mir-1933
- mmu-mir-1938
- mmu-mir-194-2
- mmu-mir-1945
- mmu-mir-1949
- mmu-mir-1956
- mmu-mir-1970c
- mmu-mir-1981
- mmu-mir-1982
- mmu-mir-1b
- mmu-mir-207
- mmu-mir-3057
- mmu-mir-3064
- mmu-mir-3067
- mmu-mir-3075
- mmu-mir-3077
- mmu-mir-3084-2
- mmu-mir-3091
- mmu-mir-30c-1
- mmu-mir-30e
- mmu-mir-320
- mmu-mir-339
- mmu-mir-3473c
- mmu-mir-3473g
- mmu-mir-3535
- mmu-mir-491
- mmu-mir-5121
- mmu-mir-5122
- mmu-mir-5133
- mmu-mir-5136
- mmu-mir-5615-1
- mmu-mir-5627
- mmu-mir-677
- mmu-mir-688
- mmu-mir-6899
- mmu-mir-6901
- mmu-mir-6910
- mmu-mir-6911
- mmu-mir-6921
- mmu-mir-6922
- mmu-mir-6925
- mmu-mir-6951
- mmu-mir-6964
- mmu-mir-6978
- mmu-mir-6997
- mmu-mir-6998
- mmu-mir-7009
- mmu-mir-7020
- mmu-mir-7041
- mmu-mir-7043
- mmu-mir-7067
- mmu-mir-7079
- mmu-mir-7082
- mmu-mir-7116
- mmu-mir-719
- mmu-mir-744
- mmu-mir-7650
- mmu-mir-7655
- mmu-mir-7663
- mmu-mir-7682
- mmu-mir-7a-1
- mmu-mir-8114
- mmu-mir-9769
